Organism: Homo sapiens
Source: ChEA3 tissue library, upper GI
Content: genes co-expressed with the factor in samples of this tissue

Co-expressed genes (300):
RP11-555K12.2, CPN1, FFAR3, AL365181.1, DND1P1, VTN, ZNF282, DSCAML1, HNRNPA1P41, RPL35AP3, ANKRD34B, CFC1, PDLIM4, SGCZ, LLNLF-173C4.2, SNX17, FH, RPS15AP6, FGF14, CCDC154, KLHL32, GHRL, TERF1P4, PSD, PROX1,
TTC1, BRF2, RP11-611L7.2, USP9YP21, UBXN4, RP11-15K19.2, CPT2, CALY, CDK5R2, PRKCG, PMCHL2, MAPK8, HNRNPA1P23, RP11-438J1.1, POLR3K, MMRN1, RPL21P134, FAM89B, ROBO3, QPCT, ASMT, IPO5, TRIM61, CMAHP, TAS2R30,
AC145141.1, RP11-831H9.11, RABEP2, VPS37D, NPIPB15, CDC25C, AP000857.2, RP11-160H12.3, RP3-477M7.5, RP11-7F18.1, RP3-432I18.1, RPL26P31, SETP17, RP11-146N23.1, RP11-432M8.18, CLEC4GP1, NIFKP1, OR7E129P, RP11-226L15.1, RP3-425C14.6, OVGP1, ALPL, VEGFD, DDX18P1, AC087650.1,
REC8, SCNN1D, KCNH2, CHRNB2, HNRNPCP6, ODAD3, GRIA3, ZNF665, STXBP5L, GRIK5, RP11-254A17.1, POTEJ, OXSM, SEPTIN5, PCDHA1, BTBD17, RPS2P1, RP11-313M3.1, ASPNAT, RPL7P11, GLYCTK, OR7E121P, F2, SERF1A, ING4,
KBTBD6, ZNF692, HEPACAM2, INSM1, PNOC, MYL10, RPL21P10, CRYGS, NAALADL1, DNAJC12, MRPL58, LAMC3, TLE6, RPL30P15, TMEM131, AC109829.1, ABTB1, NKX2-2, ZNF852, LSMEM2, CTD-2514C3.1, ACBD3, IFI27L2, FLYWCH2, GSTT2,
HVCN1, IGSF1, RBPJ, CNIH2, RPL37AP1, SUCLG2P4, CTA-276O3.4, MLXIPL, NSUN5P2, ABCF2, SKIDA1, RP13-130D24.1, RP11-109P14.8, RPL21P110, KIRREL2, ZNF614, RPS6KC1, KCNS2, RP11-288H12.3, RAPGEF4, MRPL55, ZFP69B, CC2D2A, CIB2, F10,
RPL5P12, SCO2, NSRP1P1, IL2RB, VASH2, SLC25A14, DDX25, ALG1L13P, RPL23AP8, ARX, SF1, LA16C-3G11.7, SALL2, SMIM11B, FANCD2OS, ODAD1, RPL9P7, DHX16, SGPL1, ASPDH, KCNH6, FAAH2, C11orf52, LRATD1, TRIM46,
C1orf53, TMEM192, IGFL2, CATSPERE, LINC02693, VWA5B2, AGAP3, CACNG4, DAP, C14orf39, WDR17, SPICE1, TTC23, PMF1, RP3-522P13.1, CHGB, RGL3, PUS3, EME1, NSMCE2, TMEM220, RBFOX2, CENPQ, ZNF76, SRI,
SPIN2A, OSGIN2, FAM135B, AC008759.1, CPE, CRTC2, COLEC10, IKBIP, UBA1, IGHVII-44-3, ZNF266, CPN2, PMS2P3, TCF19, CCDC73, LRRC8C, ECSCR, IPO13, RP11-157L10.1, SCN3A, GIPR, LRRC34, PGRMC1, CSGALNACT2, HSD17B3,
ZNF630, AP3B1, COG2, AGT, THUMPD2, HAVCR2, RP11-2I17.1, SAMTOR, NDUFAF3, DDX18, GPR135, AP1S2, NEUROD1, LRFN5, BUD31, TCEAL7, RRN3P3, UBE2M, ZFP2, SEPTIN1, PEMT, NT5C, PROC, AC007790.4, NRG3,
NACAD, DIRAS1, AP000580.1, RWDD4, TTC9B, HAUS6, ZNF446, CNEP1R1, PHGR1, UBL5, DDA1, ISY1, RAP1B, FLACC1, KCTD12, QDPR, XXBAC-B476C20.10, PFDN4, LDB2, ATPAF1, CDK17, SHC2, RPL34, ABHD15, TRAF3IP2,
AC073551.1, NAT1, NEK3, SERPINB6, RPL3P4, FARSA, ERBIN, ZNF789, TMEM115, DRC8, POLR2I, OPCML, CDA, ISL1, NDUFS5, FANCA, RP11-134K1.2, TTLL3, RP11-368M16.3, ZNF511, CCR6, ARHGEF35, TSHZ1, SP4, CEP112

Transcription factor: PHF20 (PHD finger protein 20)
